Organism: Mus musculus
Source: Alliance of Genome Resources disease annotations
Evidence codes: IEA electronic annotation; TAS traceable author statement

Associated genes (1):
- Adamtsl2 (ADAMTS-like 2): implicated, TAS PMID:38300707; TAS (Adamtsl2<tm2Mtek>) PMID:38300707; TAS (Adamtsl2<tm1Mtek>) PMID:38300707; 1 more | implicated via orthology, IEA based on ADAMTSL2 (Hsa)

Disease: geleophysic dysplasia 1
A geleophysic dysplasia that has material basis in homozygous or compound heterozygous mutation in the ADAMTSL2 gene on chromosome 9q34.2.
Identifier: DOID:0111725
Synonyms: ADAMTSL2-RELATED CONDITION; GPHYSD1; Musladin-Lueke syndrome
Parent terms: is a autosomal recessive disease; is a geleophysic dysplasia
